Organism: Homo sapiens
Source: miEAA, NPInter mature

microRNAs (3):
- hsa-miR-205-3p
- hsa-miR-93-3p
- hsa-miR-875-3p

microRNA set: ZBTB3
